Organism: Homo sapiens
Source: MSigDB 2026.2.Hs, Human Phenotype Ontology

Members (53):
- ERBB4 (erb-b2 receptor tyrosine kinase 4)
- SPTLC1 (serine palmitoyltransferase long chain base subunit 1)
- OPTN (optineurin)
- ERLIN1 (ER lipid raft associated 1)
- TRPM7 (transient receptor potential cation channel subfamily M member 7)
- NEFH (neurofilament heavy chain)
- ALS2 (alsin Rho guanine nucleotide exchange factor ALS2)
- TAF15 (TATA-box binding protein associated factor 15)
- HNRNPA1 (heterogeneous nuclear ribonucleoprotein A1)
- MATR3 (matrin 3)
- FIG4 (FIG4 phosphoinositide 5-phosphatase)
- DCTN1 (dynactin subunit 1)
- TREM2 (triggering receptor expressed on myeloid cells 2)
- UBQLN2 (ubiquilin 2)
- UNC13A (unc-13 homolog A)
- CHMP2B (charged multivesicular body protein 2B)
- FUS (FUS DNA/RNA binding protein)
- GNE (glucosamine (UDP-N-acetyl)-2-epimerase/N-acetylmannosamine kinase)
- VCP (valosin containing protein)
- SORD (sorbitol dehydrogenase)
- GLT8D1 (glycosyltransferase 8 domain containing 1)
- DAO (D-amino acid oxidase)
- TRMT2B (tRNA methyltransferase 2B)
- SPTLC2 (serine palmitoyltransferase long chain base subunit 2)
- SQSTM1 (sequestosome 1)
- TIA1 (TIA1 cytotoxic granule associated RNA binding protein)
- ATP13A2 (ATPase cation transporting 13A2)
- SOD1 (superoxide dismutase 1)
- PRPH (peripherin)
- TUBA4A (tubulin alpha 4a)
- SIGMAR1 (sigma receptor chaperone 1)
- LRP12 (LDL receptor related protein 12)
- SPG11 (SPG11 vesicle trafficking associated, spatacsin)
- HNRNPA2B1 (heterogeneous nuclear ribonucleoprotein A2/B1)
- ANG (angiogenin)
- TARDBP (TAR DNA binding protein)
- PSEN1 (presenilin 1)
- CHCHD10 (coiled-coil-helix-coiled-coil-helix domain containing 10)
- VAPB (VAMP associated protein B and C)
- KIF5A (kinesin family member 5A)
- CFAP410 (cilia and flagella associated protein 410)
- GLE1 (GLE1 RNA export mediator)
- NEK1 (NIMA related kinase 1)
- ANXA11 (annexin A11)
- ATXN2 (ataxin 2)
- CCNF (cyclin F)
- PFN1 (profilin 1)
- C9orf72 (C9orf72-SMCR8 complex subunit)
- TBK1 (TANK binding kinase 1)
- CYLD (CYLD lysine 63 deubiquitinase)
- SETX (senataxin)
- SYNE1 (spectrin repeat containing nuclear envelope protein 1)
- MAPT (microtubule associated protein tau)

Gene set: HP_AMYOTROPHIC_LATERAL_SCLEROSIS
Amyotrophic lateral sclerosis
Exact source: HP:0007354
